# CCDC28A

Organism: Homo sapiens
Source: miEAA, miRTarBase mature

microRNAs (3):
hsa-miR-193b-3p, hsa-miR-26b-5p, hsa-miR-124-3p
